Regulation of Cell Size (GO:0008361)
Homo sapiens, Enrichr library GO Biological Process 2026

Set type: genes annotated to a Gene Ontology biological process
Resource: http://www.geneontology.org/

Genes (20):
PRR16, RPTOR, RARG, EDN1, MTOR, AMOT, RAP1GAP2, NHERF1, DEPTOR, LAMTOR5, ARHGAP35, RHOA, CAV3, ARHGAP5, MTPN, PTEN, MSN, PLEK, LAMTOR4, AKT1S1
